# THAP3 (THAP domain containing 3)

Organism: Homo sapiens
Source: ChEA3, GTEx co-expression library
Content: the 300 genes whose expression follows the factor's most closely across GTEx samples

Co-expressed genes (300):
NFKBIL1, CDPF1, FAM89B, LENG1, SDHAF1, APBA3, LIN37, ZNF511, ZNF174, PCGF1, ZC3H10, INTS15, SCNM1, VPS72, HTRA2, ILKAP, MAF1, LYSMD1, SGF29, ZMAT5, UBOX5, AIP, LSM10, CTU1, THAP11,
PCIF1, ZNF691, WASH2P, BORCS6, BOLA1, ZNF865, THOC5, DHPS, CCDC174, WDR25, MYO6, NPFF, SPSB3, WDR83, ZNF581, TMEM81, KAT8, MAP2K7, ALKBH1, ZNF524, NUBP2, NRF1, TBC1D17, NSUN5, NR1H2,
TCEANC, RNASEH2C, RFNG, ZNF341, RRP8, UBXN1, ZNF526, TIMM17B, C11orf68, CDC26, NKAP, C1orf50, VIPAS39, RP9, MCRIP1, ZFPL1, RANGRF, ADPRM, UBALD1, PARP16, NAA10, TIMM29, SDR39U1, ZNF787, CCDC22,
USP21, TOB1-AS1, SPIN2B, ZNF143, BANP, EMC9, SNRNP35, ZNF438, TMEM187, MUS81, MIIP, STX8, DEDD, RPP21, SVBP, HIKESHI, MRPL10, SHLD1, JMJD6, SNX15, ZRSR2, PEX39, NPRL2, CZIB, MED11,
PRR14, CCDC107, CA5BP1, ZNF414, ZNF784, ARRDC1-AS1, MOB2, SMIM26, ZNF592, MIF4GD, INAFM1, ZNF433-AS1, RNF25, ZNF227, ZNF71, MPG, RAD52, MTG2, WDCP, TTC9C, POLR1H, ZNF34, COMMD5, RABGEF1, MAZ,
SH2B2, PRPF31, TFEB, ABCB6, THAP8, ZSCAN21, IMMP2L, ALKBH4, WDR83OS, ASB16-AS1, WRAP73, TPGS1, ZNRD2, ARL6IP4, PAM16, SCYL1, SLX1A, METTL22, ZNF777, LINC00115, TWF2, DPM3, FAM50A, TRIM52-AS1, TSSC4,
POLR2J, ZNF460-AS1, ERCC6L2-AS1, ZNF576, BGLAP, TMEM140, ZBTB45, MRPL43, LYG1, GTPBP6, ZNF630, IRF2BP1, PANK4, FAM185A, GPATCH3, XRCC1, DPF2, GNB1L, DRG2, EXOSC1, TRMT10B, BACC1, GPKOW, SIVA1, KXD1,
DNTTIP1, NHEJ1, SRRD, ZNF564, TOLLIP-DT, MRPL9, SLC7A6OS, PRCC, ZNF668, PQBP1, TLR9, MEMO1, TBC1D25, ZNF747, CLCN3, ZNF282, ZNF319, MDP1, LSMEM1, RNF113A, NQO2, FAAP20, ZEB1-AS1, HEXIM2, ARIH2OS,
ZNF48, SNAPC2, TPRA1, MAP2K5, ZNF346, THAP1, MED30, LIPT1, CARINH, CACTIN, TSR3, ZNF567-DT, UBL7, PLEKHF1, EIF3G, C14orf93, SUPT4H1, TMEM161A, PIGBOS1, WDR45, RBMX2, FBXO6, BRF2, CTNND1, RPL21P28,
NR2C2AP, ZNF579, TMLHE, CYREN, UCK1, TTI2, ZNF32, GPANK1, POMZP3, LINC00910, OSER1-DT, TMEM39B, HSCB, GYG1, TAF12, TMEM11, SLC25A38, MRPL55, STAT5B, ZNF408, SNAPIN, POLR2C, ZNF688, TMEM60, YY1AP1,
CIDECP1, GPATCH1, LAT, INTS6-AS1, ENTREP3, ALOX12-AS1, SLC15A4, HS1BP3, USP39, ST3GAL2, BBC3, INTS4, TMED1, GIN1, TRNAU1AP, XKR8, SLX9, HSD17B1, CLK3, NME6, THAP7, LSM2, TIMM9, RP9P, KLHL21,
SART1, ZNF79, PMS2P3, ZSWIM1, MTFMT, SYF2, UQCC3, EEPD1, HDAC10, ING4, YPEL3, METTL25, EIF2B2, PPCDC, C2orf68, ABHD17C, ZSCAN2, PRANCR, GTF2IRD2B, OGG1, TMUB1, GFER, DNLZ, ABTB1, ARAF
